# NR1H4 (nuclear receptor subfamily 1 group H member 4)

Organism: Homo sapiens
Source: TFLink, small-scale evidence

Targets (21):
- UGT2B4 (UDP glucuronosyltransferase family 2 member B4): chromatin immunoprecipitation assay, electrophoretic mobility shift assay, inferred by curator [GTRD, HTRI, TRRUST]; PMID 22900683, 29087512, 27924024, 12806625
- FGF19 (fibroblast growth factor 19): inferred by curator [IntAct_via_DoRothEA]; PMID 24234451, 22561792, 24321096
- ABCC4 (ATP binding cassette subfamily C member 4 (PEL blood group)): inferred by curator [TRRUST]; PMID 22291955, 29087512
- PLTP (phospholipid transfer protein): inferred by curator [TRRUST]; PMID 10998425, 29087512
- RELA (RELA proto-oncogene, NF-kB subunit): inferred by curator [TRRUST]; PMID 29087512, 21364590
- DCN (decorin): inferred by curator [TRRUST]; PMID 29087512, 18514055
- KRT13 (keratin 13): inferred by curator [TRRUST]; PMID 21619550, 29087512
- HSD3B2 (hydroxy-delta-5-steroid dehydrogenase, 3 beta- and steroid delta-isomerase 2): inferred by curator [TRRUST]; PMID 29087512, 19059462
- VEGFA (vascular endothelial growth factor A): inferred by curator [TRRUST]; PMID 29087512, 21364590
- FABP6 (fatty acid binding protein 6): inferred by curator [ORegAnno, PAZAR, TRRUST]; PMID 29087512, 10514450, 18971253, 26578589
- STK11 (serine/threonine kinase 11): inferred by curator [TRRUST]; PMID 22265968, 29087512
- SLCO1B3 (solute carrier organic anion transporter family member 1B3): inferred by curator [TRRUST]; PMID 29087512, 16741617
- ABCB11 (ATP binding cassette subfamily B member 11): chromatin immunoprecipitation assay, electrophoretic mobility shift assay, inferred by curator [GTRD, HTRI, IntAct_via_DoRothEA, KEGG_via_DoRothEA, TRRUST]; PMID 25675114, 24234451, 27899662, 27924024, 11387316, 29087512 and 1 more
- KLF11 (KLF transcription factor 11): inferred by curator [TRRUST]; PMID 29087512, 20060466
- ABCB4 (ATP binding cassette subfamily B member 4): inferred by curator [KEGG_via_DoRothEA, TRRUST]; PMID 29087512, 14527955, 27899662
- NR1I2 (nuclear receptor subfamily 1 group I member 2): inferred by curator [TRRUST]; PMID 29087512, 21476904
- NFKB1 (nuclear factor kappa B subunit 1): inferred by curator [TRRUST]; PMID 29087512, 21364590
- SCARB1 (scavenger receptor class B member 1): inferred by curator [TRRUST]; PMID 20956002, 29087512
- EDN1 (endothelin 1): inferred by curator [TRRUST]; PMID 29087512, 16357303
- INS (insulin): inferred by curator [TRRUST]; PMID 29087512, 20060466
- CYP7A1 (cytochrome P450 family 7 subfamily A member 1): inferred by curator [TRRUST]; PMID 29087512, 17135343
